Set: CIMETIDINE
Species: Homo sapiens
Database: Harmonizome dataset DGIdb Drug Targets 2026
Description: A member of the class of guanidines that consists of guanidine carrying a methyl substituent at position 1, a cyano group at position 2 and a 2-{[(5-methyl-1H-imidazol-4-yl)methyl]sulfanyl}ethyl group at position 3. It is a H2-receptor antagonist that inhibits the production of acid in stomach. (Chemical Entities of Biological Interest Ontology, CHEBI_3699)
Link: https://dgidb.org/results?searchType=drug&searchTerms=CIMETIDINE
Set type: drug
Association: protein-drug associations by data aggregation and curation
Measurement: association by data aggregation

Genes (12):
- SLC22A2 (solute carrier family 22 member 2)
- SLC47A2 (solute carrier family 47 member 2)
- SLC47A1 (solute carrier family 47 member 1)
- HRH2 (histamine receptor H2)
- SLC29A4 (solute carrier family 29 member 4)
- FCGR3A (Fc gamma receptor IIIa)
- NOS1 (nitric oxide synthase 1)
- CYP2D6 (cytochrome P450 family 2 subfamily D member 6 (gene/pseudogene))
- POLK (DNA polymerase kappa)
- CYP1A2 (cytochrome P450 family 1 subfamily A member 2)
- CYP3A4 (cytochrome P450 family 3 subfamily A member 4)
- CYP2C19 (cytochrome P450 family 2 subfamily C member 19)
